microRNA set: GO0045345 positive regulation of mhc class i biosynthetic process
Species: Homo sapiens
Database: miEAA, miRWalk GO mature

microRNAs (5):
- hsa-miR-16-5p
- hsa-miR-193b-3p
- hsa-miR-30c-5p
- hsa-miR-335-5p
- hsa-miR-92a-3p
